Organism: Mus musculus
Source: miEAA, KEGG mature

microRNAs (13):
mmu-miR-1195, mmu-miR-1199-5p, mmu-miR-1843b-5p, mmu-miR-298-5p, mmu-miR-3089-5p, mmu-miR-329-3p, mmu-miR-338-3p, mmu-miR-362-3p, mmu-miR-546, mmu-miR-590-3p, mmu-miR-615-5p, mmu-miR-709, mmu-miR-764-3p

microRNA set: Ubiquinone and other terpenoid-quinone biosynthesis
